Lung v1-L1-Lymphatic
Homo sapiens, Enrichr library Azimuth 2023

Set type: marker genes of a cell type
Resource: https://azimuth.hubmapconsortium.org/

Genes (9):
- TIMP3 (TIMP metallopeptidase inhibitor 3)
- TBX1 (T-box transcription factor 1)
- TFPI (tissue factor pathway inhibitor)
- MMRN1 (multimerin 1)
- PROX1 (prospero homeobox 1)
- IGFBP7 (insulin like growth factor binding protein 7)
- TFF3 (trefoil factor 3)
- PPFIBP1 (PPFIB scaffold protein 1)
- PKHD1L1 (PKHD1 like 1)
